Organism: Mus musculus
Source: Gene Ontology annotations
Aspect: molecular function
Evidence codes: IEA electronic annotation; ISO sequence orthology; ISS sequence or structural similarity

Genes annotated directly (1):
- Dhrsx (dehydrogenase/reductase X linked): enables, ISS; IEA; ISO

GO term: dolichal reductase (NADPH) activity
Catalysis of the reaction: a di-trans,poly-cis-dolichol + NADP+ = a di-trans,poly-cis-dolichal + NADPH + H+.
Identifier: GO:0160197
Synonyms: dolichal reductase [NAD(P)+] activity
Parent terms: is a oxidoreductase activity, acting on the CH-CH group of donors, NAD or NADP as acceptor
